phosphatidylserine transfer activity
Canis lupus familiaris, Gene Ontology annotations

Removes phosphatidylserine from the outer leaflet of a donor membrane, transports it through the aqueous phase while protected in a hydrophobic pocket, and brings it to the outer leaflet of an acceptor membrane.

Identifier: GO:0140343
Parent terms: is a phospholipid transfer activity
Child terms with annotated genes: phosphatidylserine-phosphatidylinositol-4-phosphate exchange activity (3)
Aspect: molecular function
Evidence codes: IEA electronic annotation

Genes annotated directly (2):
- OSBPL5 (oxysterol binding protein like 5): enables, IEA
- PRELID3B (PRELI domain containing 3B): enables, IEA

Further genes annotated to more specific terms (2):
OSBPL9, OSBPL10
